# spondylolysis

Organism: Homo sapiens
Source: Harmonizome dataset DISEASES Text-mining Gene-Disease Association Evidence Scores
Set type: disease
Association: gene-disease associations from automated text-mining of biomedical literature
Measurement: association by text-mining

A bone structure disease that involves a defect located_in lumbar vertebral column. (Human Disease Ontology, DOID_2300)

Genes (35):
- PTPRN2 (protein tyrosine phosphatase receptor type N2)
- FUS (FUS DNA/RNA binding protein)
- SLC7A11 (solute carrier family 7 member 11)
- CD2BP2 (CD2 cytoplasmic tail binding protein 2)
- PGRMC1 (progesterone receptor membrane component 1)
- BMP7 (bone morphogenetic protein 7)
- EFEMP1 (EGF-like fibulin extracellular matrix protein 1)
- CTSK (cathepsin K)
- AGA (aspartylglucosaminidase)
- GDF5 (growth differentiation factor 5)
- CLEC2A (C-type lectin domain family 2 member A)
- GP1BA (glycoprotein Ib platelet subunit alpha)
- NCOA1 (nuclear receptor coactivator 1)
- AGXT (alanine--glyoxylate aminotransferase)
- FUT2 (fucosyltransferase 2 (H blood group))
- VCAN (versican)
- FTH1 (ferritin heavy chain 1)
- PARP14 (poly(ADP-ribose) polymerase family member 14)
- CALCA (calcitonin related polypeptide alpha)
- TAC1 (tachykinin precursor 1)
- IDH2 (isocitrate dehydrogenase (NADP(+)) 2)
- ATP7A (ATPase copper transporting alpha)
- ACAN (aggrecan)
- IDH1 (isocitrate dehydrogenase (NADP(+)) 1)
- BMP2 (bone morphogenetic protein 2)
- LGALS3 (galectin 3)
- TNC (tenascin C)
- ALPG (alkaline phosphatase, germ cell)
- ALPP (alkaline phosphatase, placental)
- ALPL (alkaline phosphatase, biomineralization associated)
- VIP (vasoactive intestinal peptide)
- COMT (catechol-O-methyltransferase)
- ITGA2 (integrin subunit alpha 2)
- NPY (neuropeptide Y)
- TSPO (translocator protein)
